Organism: Caenorhabditis elegans
Source: WormEnrichr library GO Biological Process AutoRIF
Set type: genes linked to the term through PubMed papers that mention both

Genes (31):
alr-1, casy-1, ced-10, daf-19, egl-43, egl-5, F46C5.9, fsn-1, gcy-35, ham-1, lin-11, mec-3, mig-5, nlg-1, osm-5, sax-3, skn-1, srb-13, tax-4, tbx-2, ttx-3, unc-116, unc-33, unc-34, unc-40,
unc-44, unc-5, unc-51, unc-6, unc-73, unc-76

Set: sensory neuron migration (GO:1904937)
